# GNF-PF-4786

Organism: Homo sapiens
Source: DGIdb

Targets (4):
- KDM4A (lysine demethylase 4A): DTC
- GMNN (geminin DNA replication inhibitor): DTC
- HSP90AA1 (heat shock protein 90 alpha family class A member 1): DTC
- BAZ2B (bromodomain adjacent to zinc finger domain 2B): DTC
